Organism: Homo sapiens
Source: miEAA, GO Annotations indirect mature

microRNAs (69):
hsa-miR-1-3p, hsa-miR-1207-5p, hsa-miR-122-5p, hsa-miR-1225-3p, hsa-miR-1233-3p, hsa-miR-124-3p, hsa-miR-125a-3p, hsa-miR-125a-5p, hsa-miR-1271-3p, hsa-miR-128-3p, hsa-miR-155-5p, hsa-miR-15a-5p, hsa-miR-15b-5p, hsa-miR-16-5p, hsa-miR-185-5p, hsa-miR-18a-5p, hsa-miR-1909-3p, hsa-miR-195-5p, hsa-miR-19a-3p, hsa-miR-19b-3p, hsa-miR-296-5p, hsa-miR-3064-5p, hsa-miR-30a-5p, hsa-miR-30b-5p, hsa-miR-30c-5p,
hsa-miR-30d-5p, hsa-miR-30e-5p, hsa-miR-3125, hsa-miR-3173-3p, hsa-miR-3189-3p, hsa-miR-3916, hsa-miR-4306, hsa-miR-4312, hsa-miR-4476, hsa-miR-4490, hsa-miR-4511, hsa-miR-4533, hsa-miR-4641, hsa-miR-4668-5p, hsa-miR-4687-3p, hsa-miR-4712-3p, hsa-miR-4726-3p, hsa-miR-4763-3p, hsa-miR-484, hsa-miR-495-3p, hsa-miR-550a-3-5p, hsa-miR-550a-5p, hsa-miR-550b-2-5p, hsa-miR-5688, hsa-miR-582-3p,
hsa-miR-583, hsa-miR-598-3p, hsa-miR-635, hsa-miR-6504-5p, hsa-miR-6722-3p, hsa-miR-6724-5p, hsa-miR-6773-5p, hsa-miR-6774-5p, hsa-miR-6808-5p, hsa-miR-6859-5p, hsa-miR-6876-5p, hsa-miR-6889-3p, hsa-miR-6891-5p, hsa-miR-6893-5p, hsa-miR-7-1-3p, hsa-miR-7-2-3p, hsa-miR-766-5p, hsa-miR-7974, hsa-miR-940

microRNA set: UDP-galactosyltransferase activity (GO:0035250)
